Organism: Homo sapiens
Source: Enrichr library BioPlex 2017
Set type: proteins that physically interact with the named protein or belong to its complex
Resource: http://bioplex.hms.harvard.edu/

Genes (13):
CDK15, CDKL5, CFAP298, EEIG1, FCF1, GPATCH2L, NONO, PLXDC2, SERPINB6, TAS2R8, TBC1D22B, TOX4, ZRSR2

Gene list: SERPINB8
